HLX (H2.0 like homeobox)
Homo sapiens, ChEA3 tissue library, all tissues

Content: genes co-expressed with the factor in samples of this tissue

Co-expressed genes (300):
OR4A4P, OR4A19P, OR7E23P, OR11G1P, ALOX12P1, OR2AD1P, RP11-205M3.1, RP11-719L21.1, FAM47C, OR4A47, OR7E18P, CTC-559E9.12, PDLIM1P1, OR7E158P, OR7E31P, VDAC1P3, EIF2S2P5, OR7E43P, OR7E21P, OR7E46P, OR2W5, SETSIP, GS1-388B5.1, LRFN2, DHX9P1,
FAM124B, OR7E106P, NPM1P14, OR7E111P, OR1N2, OR7E109P, OR7E47P, GPR135, OR7E24, VDAC1P2, EIF2S2P2, CEACAM20, SLC36A3, KCNA3, NPM1P17, RBM20, GPR132, DAPL1, CTB-52I2.4, EDC4, ATP5F1CP1, KCNB1, FAM20A, TNXA, CCDC150P1,
RP3-449O17.1, ADCY4, NWD2, RNASE10, OTUD3, ATP6V0D2, GCOM1, CSGALNACT2, VXN, SLC18A1, KCNK1, PLA2G5, RASD2, ICAM1, FAM135B, OR7E13P, MMP19, EHD1, AC024560.3, NINJ1, FAM169BP, TNFSF13, AMPD3, TNFRSF1B, PILRA,
TEPSIN, OSCAR, LILRB2, SPHK1, CYTH4, MIEF1, PLAUR, IL1RN, CYBA, PIM3, BCL3, TNIP1, AFF1, LILRB4, RNF19B, GRAMD1A, GPR84, ADORA2A, SOCS3, IL27, SLAMF7, CTSZ, SLC15A3, NIPAL4, FERMT3,
FCGRT, SIGLEC1, GRN, EMILIN2, BICC1, PIK3R5, IL10, TRAF1, SLC2A6, MED22, MSC, LIMK2, HCK, TNFAIP2, TYMP, SQOR, FOLR2, MAN2B1, SPI1, PFKFB3, CD68, CCR5, ZC3H12A, TLR2, RAB7B,
CCL3L3, TYROBP, TNF, PRAM1, CEBPB, SLC43A2, DNAH1, RNASE1, CCNL1, IER3, SIGLEC9, METRNL, FBLN7, MGAT1, C1QA, LILRB3, ATP5MC3, CCRL2, FFAR3, CD40, DHX58, HMMR, FTL, AP5B1, ADCY9,
MMP9, TOM1, GPR34, LILRB5, NFKB2, SBNO2, RELB, CD274, ACOD1, RGS19, OASL, SOD2, UNC93B1, STX11, C5AR1, IRF5, ADGRE2, SHANK1, KMO, STAB1, RCSD1, TICAM1, LTO1, PLEKHO1, RASL11A,
IFNGR2, SIRPA, FILIP1L, LGALS9, TNIP3, CREG1, SLC16A5, APOBR, MAP2K3, BCAS1, RP11-231P20.5, STK3, ITGAX, NFKBIE, OGFR, RHOG, NEURL3, LILRA6, SOCS1, SLAMF1, LITAF, MAPKAPK2, CD4, CXCL3, LRRC25,
TMEM107, NPL, GPX1, VAV1, NCF2, CCL3, C1QC, SHKBP1, STAT5A, RNF31, AIF1, PIAS3, CD163, IRF7, PLEKHO2, PTGS2, TBXAS1, PPP1R18, ACSL1, NPC2, LACTB, LYN, CTSB, IL10RA, KCNN4,
NDST2, LGMN, ARHGAP27, SEMA6B, THEMIS2, PTRH1, SLC8B1, LAPTM5, MYO9B, IL1B, ADA2, ARRB2, LILRB1, DRAM1, IL15RA, ISG15, PRKAB1, FCER1G, FLVCR2, SRC, TEX14, NR1H3, ARHGAP4, CD14, RP11-295K3.1,
EPOP, PSAP, TST, IRAK2, ELL, CASP5, TCIRG1, NFKB1, ABCD1, TRIP10, EFHD2, ITGAM, TRIM25, CTD-2547E10.3, TLR8, IFI30, RIN3, SLC49A3, RP11-226E21.4, ELF4, VASP, BATF, NFATC1, TRPM2, GBP2,
MOB3C, MX2, GOLGA8B, ACP5, PRKCD, UBA7, TEX22, WDR24, RPS6KA1, FTH1, SERPINB2, ZGPAT, HELZ2, CCR1, PSTPIP1, SLC38A10, GNAI2, CD53, CAPG, ADAM8, AC005189.6, CLEC4E, NOD2, LCP2, STX4
